Disease: rhabdoid tumor predisposition syndrome 2
Species: Drosophila melanogaster
Database: Alliance of Genome Resources disease annotations
Description: A rhabdoid tumor predisposition syndrome that has material basis in heterozygous germline mutation in the SMARCA4 gene on chromosome 19p13.
Identifier: DOID:0060997
Synonyms: RTPS2
Parent terms: is a rhabdoid tumor predisposition syndrome
Evidence codes: IEA electronic annotation

Associated genes (1):
- brm (brahma): implicated via orthology, IEA based on SMARCA4 (Hsa)
